Organism: Mus musculus
Source: Gene Ontology annotations
Aspect: biological process
Evidence codes: IBA biological aspect of ancestor; IDA direct assay; IEA electronic annotation; IEP expression pattern; IGI genetic interaction; IMP mutant phenotype; ISO sequence orthology; ISS sequence or structural similarity

Genes annotated directly (37):
- Arhgdia (Rho GDP dissociation inhibitor alpha): involved in, IMP PMID:20696765
- Crmp1 (collapsin response mediator protein 1): involved in, IEP PMID:25358863; IGI with Sema3a, Flna PMID:25358863
- Ece1 (endothelin converting enzyme 1): involved in, IMP (part of axon guidance) PMID:30735130
- Edn1 (endothelin 1): involved in, IMP (part of axon guidance) PMID:30735130
- Ednra (endothelin receptor type A): involved in, IMP (part of axon guidance) PMID:30735130
- Erbb2 (erb-b2 receptor tyrosine kinase 2): involved in, IMP (occurs in osteoblast) PMID:22019888
- Farp2 (FERM, RhoGEF and pleckstrin domain protein 2): involved in, IMP PMID:20702777
- Flna (filamin, alpha): involved in, IEP PMID:25358863; IGI with Sema3a PMID:25358863; ISO
- Kdr (kinase insert domain protein receptor): involved in, IGI with UniProtKB:O15041 (part of negative regulation of neuron apoptotic process) PMID:25985275
- Mef2c (myocyte enhancer factor 2C): involved in, IMP (part of axon guidance) PMID:30735130
- Met (met proto-oncogene, receptor tyrosine kinase): involved in, IMP PMID:15218527; IEA; ISO
- Nrp1 (neuropilin 1): acts upstream of or within, IGI with Sema3a PMID:12591607; IGI with Plxna4 PMID:12591607; IDA PMID:15239958; IGI with Plxnd1 PMID:15239958 | involved in, IMP (occurs in visceromotor neuron; part of motor neuron axon guidance; occurs in branchiomotor neuron; part of branchiomotor neuron axon guidance; part of facial nerve structural organization) PMID:18804103; IMP (part of sympathetic neuron projection guidance; part of neuron migration; part of axon extension involved in axon guidance; part of axonogenesis involved in innervation; part of sympathetic ganglion development) PMID:22790009; IMP (part of outflow tract septum morphogenesis) PMID:26053665
- Nrp2 (neuropilin 2): involved in, IMP (part of sympathetic neuron projection guidance; part of nerve development; part of axon extension involved in axon guidance; part of sympathetic ganglion development; part of sympathetic neuron projection extension) PMID:22790009
- Plxna1 (plexin A1): involved in, IDA PMID:16715077; IEA; IBA; ISO
- Plxna2 (plexin A2): involved in, IMP PMID:20877282; IEA; IBA
- Plxna3 (plexin A3): involved in, IMP (occurs in branchiomotor neuron; part of branchiomotor neuron axon guidance; part of facial nerve structural organization; part of trigeminal nerve structural organization) PMID:18804103; IEA; IBA
- Plxna4 (plexin A4): acts upstream of or within, IGI with Nrp1 PMID:12591607; IGI with Sema3a PMID:12591607; IMP PMID:15814794 | involved in, IMP (occurs in visceromotor neuron; part of motor neuron axon guidance; occurs in branchiomotor neuron; part of branchiomotor neuron axon guidance; part of facial nerve structural organization) PMID:18804103; IEA; IBA
- Plxnb1 (plexin B1): involved in, IMP PMID:19788569; IMP (part of ossification involved in bone maturation; part of bone trabecula morphogenesis; part of negative regulation of osteoblast proliferation) PMID:22019888; IEA; ISS; 2 more
- Plxnb2 (plexin B2): involved in, IMP PMID:17554007; IEA; IBA
- Plxnb3 (plexin B3): involved in, IEA; ISS; IBA; ISO
- Plxnc1 (plexin C1): involved in, IEA; IBA
- Plxnd1 (plexin D1): acts upstream of or within, IGI with Nrp1 PMID:15239958; IGI with Nrp2 PMID:15239958 | involved in, IMP PMID:17318185; IGI with UniProtKB:O15041 (occurs in hypothalamic gonadotropin-releasing hormone neuron; part of negative regulation of neuron apoptotic process; occurs in brain) PMID:25985275; IMP (part of outflow tract septum morphogenesis) PMID:26053665; IEA; 1 more
- Rac1 (Rac family small GTPase 1): involved in, ISS; ISO
- Rhoa (ras homolog family member A): involved in, IMP (part of regulation of osteoblast proliferation; part of bone trabecula morphogenesis; part of ossification involved in bone maturation) PMID:22019888
- Sema3a (sema domain, immunoglobulin domain (Ig), short basic domain, secreted, (semaphorin) 3A): acts upstream of or within, IGI with Nrp1 PMID:12591607; IGI with Plxna4 PMID:12591607 | involved in, IMP (occurs in visceromotor neuron; part of motor neuron axon guidance; occurs in branchiomotor neuron; part of branchiomotor neuron axon guidance; part of facial nerve structural organization) PMID:18804103; IMP (part of sympathetic neuron projection guidance; part of neuron migration; part of axon extension involved in axon guidance; part of axonogenesis involved in innervation; part of sympathetic ganglion development) PMID:22790009; IBA
- Sema3c (sema domain, immunoglobulin domain (Ig), short basic domain, secreted, (semaphorin) 3C): involved in, IMP (part of cardiac endothelial to mesenchymal transition; part of outflow tract septum morphogenesis; part of positive regulation of cardiac neural crest cell migration involved in outflow tract morphogenesis) PMID:26053665; IBA
- Sema3e (sema domain, immunoglobulin domain (Ig), short basic domain, secreted, (semaphorin) 3E): involved in, IMP PMID:15550623; IBA; IEA; ISO
- Sema3f (sema domain, immunoglobulin domain (Ig), short basic domain, secreted, (semaphorin) 3F): involved in, IMP (occurs in branchiomotor neuron; part of branchiomotor neuron axon guidance; part of facial nerve structural organization; part of trigeminal nerve structural organization) PMID:18804103; IMP (part of sympathetic neuron projection guidance; part of axon extension involved in axon guidance; part of sympathetic ganglion development; part of sympathetic neuron projection extension; part of nerve development) PMID:22790009; IBA
- Sema4a (sema domain, immunoglobulin domain (Ig), transmembrane domain (TM) and short cytoplasmic domain, (semaphorin) 4A): involved in, IMP PMID:17318185; IDA PMID:20043131; IBA
- Sema4c (sema domain, immunoglobulin domain (Ig), transmembrane domain (TM) and short cytoplasmic domain, (semaphorin) 4C): involved in, IMP PMID:21122816; IBA
- Sema4d (sema domain, immunoglobulin domain (Ig), transmembrane domain (TM) and short cytoplasmic domain, (semaphorin) 4D): involved in, IMP (part of ossification involved in bone maturation; part of bone trabecula morphogenesis; part of negative regulation of osteoblast differentiation; part of positive regulation of cell migration; part of bone trabecula morphogenesis) PMID:22019888; ISS; IBA; IEA; 1 more
- Sema5a (sema domain, seven thrombospondin repeats (type 1 and type 1-like), transmembrane domain (TM) and short cytoplasmic domain, (semaphorin) 5A): involved in, IDA PMID:15218527; IBA
- Sema6a (sema domain, transmembrane domain (TM), and cytoplasmic domain, (semaphorin) 6A): involved in, IMP PMID:20877282; IBA
- Sema6d (sema domain, transmembrane domain (TM), and cytoplasmic domain, (semaphorin) 6D): acts upstream of or within, ISO | involved in, IDA PMID:16715077; IBA
- Sh3bp1 (SH3-domain binding protein 1): involved in, ISS; ISO
- Trem2 (triggering receptor expressed on myeloid cells 2): involved in, IDA (occurs in dendritic cell) PMID:16715077; IEA; ISO
- Tyrobp (TYRO protein tyrosine kinase binding protein): involved in, IDA PMID:16715077

Genes annotated directly: involved in, IBA (10):
Sema3b, Sema3d, Sema3g, Sema4b, Sema4f, Sema4g, Sema5b, Sema6b, Sema6c, Sema7a

GO term: semaphorin-plexin signaling pathway
The series of molecular signals generated as a consequence of a semaphorin receptor (composed of a plexin and a neurophilin) binding to a semaphorin ligand.
Identifier: GO:0071526
Synonyms: semaphorin-plexin signalling pathway
Parent terms: is a cell surface receptor signaling pathway
